EPHX1 (Homo sapiens): relations recorded in curated interaction databases

EPHX1 interacts with ABAT (BioGRID) [PMID 33961781]; ADIPOR2 (BioGRID) [PMID 35993436]; ASS1 (BioGRID) [PMID 31536960]; ATG2A (IntAct) [PMID 31412244]; ATP4A (BioGRID) [PMID 17255364]; BCAR1 (BioGRID) [PMID 33001583]; BCLAF1 (BioGRID) [PMID 35831314]; BDNF (IntAct) [PMID 32814053]; BIRC3 (BioGRID) [PMID 30948266]; BRD2 (BioGRID) [PMID 30554943]; C3orf52 (BioGRID) [PMID 33961781]; CCDC107 (BioGRID) [PMID 33961781]; CDC27 (BioGRID) [PMID 35831314]; CDK11B (BioGRID) [PMID 35831314]; CDKN2AIP (BioGRID) [PMID 22939629]; CFTR (IntAct) [PMID 35156780, 36012204]; CHD8 (BioGRID) [PMID 35831314]; CHRNA9 (BioGRID) [PMID 26186194]; CHRND (BioGRID) [PMID 33961781]; CKMT1A (BioGRID) [PMID 26344197]; CKMT1B (BioGRID) [PMID 26344197]; CLRN2 (BioGRID) [PMID 33961781]; CYP26B1 (BioGRID) [PMID 33961781]; DERL1 (IntAct/BioGRID) [PMID 22119785]; DNAJB11 (BioGRID) [PMID 22939629].
EPHX1 interacts with EMC2 (BioGRID) [PMID 27342126]; ENTREP1 (IntAct/BioGRID) [PMID 26186194, 28514442]; ESYT1 (BioGRID) [PMID 35271311]; EVA1C (IntAct/BioGRID) [PMID 26186194, 28514442]; EZH2 (BioGRID) [PMID 36517590]; FAM20C (BioGRID) [PMID 32149426]; FAS (BioGRID) [PMID 34917906]; HADHA (BioGRID) [PMID 26344197]; HDGFL2 (BioGRID) [PMID 35831314]; HPDL (BioGRID) [PMID 22939629]; HSPA8 (BioGRID) [PMID 32687490]; IFT20 (BioGRID) [PMID 33961781]; IL17RA (BioGRID) [PMID 33961781]; IL22RA1 (BioGRID) [PMID 33961781]; IQCF1 (BioGRID) [PMID 26186194]; ISG15 (BioGRID) [PMID 33024031]; KCNA2 (BioGRID) [PMID 33961781]; KCNC3 (BioGRID) [PMID 33961781]; KCNS3 (IntAct/BioGRID) [PMID 28514442, 33961781]; LRRK2 (IntAct) [PMID 31046837]; MARCHF4 (BioGRID) [PMID 33961781]; MFSD8 (IntAct/BioGRID) [PMID 28514442, 33961781]; MORF4L1 (BioGRID) [PMID 33961781]; MRPL16 (BioGRID) [PMID 35831314]; NKAIN1 (BioGRID) [PMID 33961781].
EPHX1 interacts with NMUR2 (IntAct/BioGRID) [PMID 28514442]; NPC1 (BioGRID) [PMID 33144569]; NR3C1 (BioGRID) [PMID 35124280]; NXF1 (BioGRID) [PMID 22658674]; OPTN (BioGRID) [PMID 33961781]; OSGEP (BioGRID) [PMID 33961781]; PCDHB3 (BioGRID) [PMID 33961781]; PCDHGA5 (IntAct/BioGRID) [PMID 28514442, 33961781]; PCDHGB4 (IntAct/BioGRID) [PMID 28514442, 33961781]; PCDHGB5 (BioGRID) [PMID 33961781]; PCDHGC4 (BioGRID) [PMID 33961781]; PIGH (BioGRID) [PMID 33961781]; PRKN (BioGRID) [PMID 35256949, 35509820]; PTAFR (BioGRID) [PMID 33961781]; PTGER3 (IntAct/BioGRID) [PMID 26186194, 28514442]; PTTG1IP (BioGRID) [PMID 35831314]; RAB34 (IntAct/BioGRID) [PMID 28514442, 33961781]; RGS2 (BioGRID) [PMID 33961781]; RIOK2 (BioGRID) [PMID 35831314]; RNF139 (BioGRID) [PMID 32614325]; RNF2 (BioGRID) [PMID 24457600]; RNF4 (BioGRID) [PMID 29180619]; RTN4 (BioGRID) [PMID 35271311]; RXFP1 (BioGRID) [PMID 33961781]; SHISA2 (BioGRID) [PMID 33961781].
EPHX1 interacts with SIDT2 (BioGRID) [PMID 33961781]; SPINT2 (IntAct/BioGRID) [PMID 26186194, 28514442, 33961781]; SPRY2 (BioGRID) [PMID 33961781]; SRPRB (IntAct/BioGRID) [PMID 26186194, 28514442, 33961781]; TEX101 (IntAct/BioGRID) [PMID 30097533]; TFDP2 (BioGRID) [PMID 33961781]; TGOLN2 (BioGRID) [PMID 35696571]; TMED10 (BioGRID) [PMID 26344197]; TMEM30A (IntAct/BioGRID) [PMID 26186194, 28514442]; TMEM9B (BioGRID) [PMID 33961781]; TMX1 (BioGRID) [PMID 26344197]; TRAF1 (IntAct/BioGRID) [PMID 28514442, 33961781]; TREML2 (BioGRID) [PMID 26186194]; TRIM67 (BioGRID) [PMID 36215168]; TSPAN17 (IntAct/BioGRID) [PMID 26186194, 28514442, 33961781]; UBE2O (BioGRID) [PMID 35831314]; VCP (BioGRID) [PMID 35562734]; VIRMA (BioGRID) [PMID 29507755]; WASHC3 (BioGRID) [PMID 33961781]; ZNRF4 (BioGRID) [PMID 32614325]; ZRANB1 (BioGRID) [PMID 35944360]; ZRANB2 (BioGRID) [PMID 35831314].